Organism: Homo sapiens
Source: Harmonizome dataset GO Biological Process Annotations 2025
Set type: biological process
Association: gene-biological process associations from curated gene annotations
Measurement: association by literature curation

Genes (12):
AQP5, AQP6, CA2, HBA1, HBB, HBD, HBE1, HBG1, HBG2, HBZ, MINDY4, RHAG

Gene set: carbon dioxide transport
The directed movement of carbon dioxide (CO2) into, out of or within a cell, or between cells, by means of some agent such as a transporter or pore. (Gene Ontology, GO_0015670)
Link: http://amigo.geneontology.org/amigo/term/GO:0015670
